protein histidine kinase complex
Escherichia coli K-12, Gene Ontology annotations

A complex that possesses protein histidine kinase activity.

Identifier: GO:0009365
Parent terms: is a protein kinase complex
Aspect: cellular component
Evidence codes: IDA direct assay

Genes annotated directly (1):
- dcuS (sensor histidine kinase DcuS): part of, IDA PMID:20453099
